Organism: Rattus norvegicus
Source: miEAA, GO Annotations indirect mature

microRNAs (5):
- rno-miR-30a-5p
- rno-miR-139-5p
- rno-miR-29a-3p
- rno-miR-320-3p
- rno-miR-378a-3p

microRNA set: enzyme regulator activity (GO:0030234)
